Organism: Homo sapiens
Source: Enrichr library Orphanet Augmented 2021
Set type: genes associated with a disease
Resource: http://www.orphadata.org/

Genes (101):
- ADCYAP1R1 (ADCYAP receptor type I)
- ADGRB3 (adhesion G protein-coupled receptor B3)
- ADGRL3 (adhesion G protein-coupled receptor L3)
- ANK2 (ankyrin 2)
- AQP4 (aquaporin 4)
- ARNT2 (aryl hydrocarbon receptor nuclear translocator 2)
- ASTN1 (astrotactin 1)
- ASXL3 (ASXL transcriptional regulator 3)
- ATRNL1 (attractin like 1)
- BRINP1 (BMP/retinoic acid inducible neural specific 1)
- CA10 (carbonic anhydrase 10 (inactive))
- CACNA1B (calcium voltage-gated channel subunit alpha1 B)
- CACNA2D1 (calcium voltage-gated channel auxiliary subunit alpha2delta 1)
- CADM2 (cell adhesion molecule 2)
- CDR1 (cerebellar degeneration related 1)
- CLVS2 (clavesin 2)
- CNTN1 (contactin 1)
- CNTN2 (contactin 2)
- CPE (carboxypeptidase E)
- CPLX2 (complexin 2)
- CRMP1 (collapsin response mediator protein 1)
- CSRNP3 (cysteine and serine rich nuclear protein 3)
- DCLK1 (doublecortin like kinase 1)
- DLG2 (discs large MAGUK scaffold protein 2)
- DZIP1 (DAZ interacting zinc finger protein 1)
- FAM13C (family with sequence similarity 13 member C)
- FAM171B (family with sequence similarity 171 member B)
- FAT3 (FAT atypical cadherin 3)
- FAXC (failed axon connections homolog, metaxin like GST domain containing)
- GABRB3 (gamma-aminobutyric acid type A receptor subunit beta3)
- GALNT13 (polypeptide N-acetylgalactosaminyltransferase 13)
- GAP43 (growth associated protein 43)
- GPM6B (glycoprotein M6B)
- GRIA2 (glutamate ionotropic receptor AMPA type subunit 2)
- GRIA4 (glutamate ionotropic receptor AMPA type subunit 4)
- GUCY1A2 (guanylate cyclase 1 soluble subunit alpha 2)
- HMGCLL1 (3-hydroxy-3-methylglutaryl-CoA lyase like 1)
- HSPA12A (heat shock protein family A (Hsp70) member 12A)
- ID4 (inhibitor of DNA binding 4)
- IGSF11 (immunoglobulin superfamily member 11)
- INA (internexin neuronal intermediate filament protein alpha)
- KCNB2 (potassium voltage-gated channel subfamily B member 2)
- KCTD8 (potassium channel tetramerization domain containing 8)
- KIF1A (kinesin family member 1A)
- LGI3 (leucine rich repeat LGI family member 3)
- LRP1B (LDL receptor related protein 1B)
- LSAMP (limbic system associated membrane protein)
- MAP1B (microtubule associated protein 1B)
- MAP2 (microtubule associated protein 2)
- MAP6 (microtubule associated protein 6)
- MAPK10 (mitogen-activated protein kinase 10)
- MAPK4 (mitogen-activated protein kinase 4)
- MARK1 (microtubule affinity regulating kinase 1)
- NDRG4 (NDRG family member 4)
- NFASC (neurofascin)
- NOL4 (nucleolar protein 4)
- NOVA1 (NOVA alternative splicing regulator 1)
- NRXN1 (neurexin 1)
- NTRK2 (neurotrophic receptor tyrosine kinase 2)
- OPCML (opioid binding protein/cell adhesion molecule like)
- PAK3 (p21 (RAC1) activated kinase 3)
- PAK5 (p21 (RAC1) activated kinase 5)
- PCDH17 (protocadherin 17)
- PCDH7 (protocadherin 7)
- PCDHAC2 (protocadherin alpha subfamily C, 2)
- PCLO (piccolo presynaptic cytomatrix protein)
- PGAP4 (post-GPI attachment to proteins GalNAc transferase 4)
- PHYHIP (phytanoyl-CoA 2-hydroxylase interacting protein)
- PHYHIPL (phytanoyl-CoA 2-hydroxylase interacting protein like)
- PLP1 (proteolipid protein 1)
- PLPPR4 (phospholipid phosphatase related 4)
- PLPPR5 (phospholipid phosphatase related 5)
- PPFIA2 (PPFI scaffold protein A2)
- PTPRD (protein tyrosine phosphatase receptor type D)
- PTPRZ1 (protein tyrosine phosphatase receptor type Z1)
- RAPGEF4 (Rap guanine nucleotide exchange factor 4)
- RGS7BP (regulator of G protein signaling 7 binding protein)
- RIPPLY2 (ripply transcriptional repressor 2)
- ROBO2 (roundabout guidance receptor 2)
- SCN2A (sodium voltage-gated channel alpha subunit 2)
- SEMA6D (semaphorin 6D)
- SH3GL2 (SH3 domain containing GRB2 like 2, endophilin A1)
- SHISA6 (shisa family member 6)
- SLC35F1 (solute carrier family 35 member F1)
- SLC6A15 (solute carrier family 6 member 15)
- SNAP25 (synaptosome associated protein 25)
- SNAP91 (synaptosome associated protein 91)
- SPOCK3 (SPARC (osteonectin), cwcv and kazal like domains proteoglycan 3)
- ST6GALNAC5 (ST6 N-acetylgalactosaminide alpha-2,6-sialyltransferase 5)
- ST8SIA3 (ST8 alpha-N-acetyl-neuraminide alpha-2,8-sialyltransferase 3)
- STK32A (serine/threonine kinase 32A)
- STMN2 (stathmin 2)
- STOX2 (storkhead box 2)
- SULT4A1 (sulfotransferase family 4A member 1)
- SYNDIG1 (synapse differentiation inducing 1)
- SYT1 (synaptotagmin 1)
- TCEAL5 (transcription elongation factor A like 5)
- TRIM2 (tripartite motif containing 2)
- TTLL7 (tubulin tyrosine ligase like 7)
- UNC5D (unc-5 netrin receptor D)
- ZNF536 (zinc finger protein 536)

Set: Congenital lethal myopathy, Compton-North type ORPHA:210163
